Organism: Homo sapiens
Source: Harmonizome dataset DISEASES Text-mining Gene-Disease Association Evidence Scores 2025
Set type: disease
Association: gene-disease associations from automated text-mining of biomedical literature
Measurement: association by text-mining

Genes (419):
DSG1, DSG3, DST, COL17A1, ATP2C1, PPL, DSP, DSC3, DSC1, EVPL, CDH17, DSC2, DSG4, A2ML1, DSG2, HLA-DRB1, FCGRT, PKP3, ATP2A2, CD4, ANXA9, PKP1, TCF15, PLEC, IL17A,
CD19, TNF, HLA-DQB1, IL4, TNFSF13B, MUSK, CD8A, IFNG, IL10, DNAH8, BTK, IL6, TNFRSF10A, IL2, EPPK1, FOXP3, IL1B, C3, HLA-DQA1, IL5, IL13, IL1A, CDH1, CD27, PKP2,
ARVCF, ATP2C2, RAG2, PKP4, CXCL8, IVL, CTLA4, CD40LG, TNFRSF13C, IL22, CD40, FASLG, SRC, POMC, IL31, PLG, CR2, ALB, CRP, PLA2R1, CXCR5, TGFB1, CD247, ICOS, FLG,
HLA-A, IFNA1, FLG2, EGFR, CD80, CD28, KRT14, HLA-B, CDSN, HSPB1, FCGR3A, CD38, PERP, KRT10, HSPB2, FCGR2B, CD86, LAIR2, TPO, CD5, TNFRSF9, IL4R, AIRE, HSPB3, IL15,
ACE, HLA-C, KRT1, TNFRSF25, TNFRSF21, CR1, CD1D, FCGR3B, RHOA, PRTN3, SDC1, BCR, INS, CD22, LOC102723407, TRIM21, TPMT, LAMA3, CSF2, CXCR3, COL18A1, CCR6, MOG, PXDNL, PXDN,
CDH3, FCAR, CCRL2, IL17F, TLR7, CNTN1, IGLON5, ST18, GZMB, PRF1, TG, DR1, NUDT15, CCL11, CD1B, CD274, IL33, TSLP, CXCL10, LGI1, IL36RN, CD1C, PTPRC, JAK1, NFASC,
FCGR2A, CD69, DUSP1, CASP3, CD1E, CD1A, IL18, PDCD1, PTPN22, KRT5, B2M, JAK3, CCL20, MYC, SYK, TNFRSF13B, SPINK5, ERBIN, CCL5, THSD7A, CXCL13, CTNNB1, HLA-G, MAPKAPK2, DUSP5,
TMEM165, MMP9, TBX21, IL7, HLA-DQA2, TOR1A, TNFRSF4, IL36R, TP53, CCL17, EGF, STAT3, CCR7, CD52, RNASE3, CNTNAP1, AKT1, TLR9, ADAMTS13, CAMP, MPO, SSB, TGM3, MTOR, ICAM1,
NCAM1, DPP4, IFNA17, CTNND1, IFNA5, IFNA4, MS4A1, IFNA7, IFNA16, IFNA14, IFNA10, IFNA8, ATP4A, IFNA21, CD68, C5AR1, IFNA6, IL9, PIK3CD, ATP12A, IFNA13, FCGR1A, IFNA2, BCL2, CD276,
PIGG, PLAU, JUP, BCL6, CNTNAP2, PIK3CB, TGM1, C4A, HLA-E, FN1, PIK3CA, ITGAX, CD207, PIK3CG, PRKCA, TYK2, TNFRSF17, KAZN, CXCL9, IFNB1, CCL2, STAT1, COL7A1, SELL, CSF3,
NFKB1, TNFRSF8, TLR4, TGM2, IL31RA, JUN, GJA1, G6PD, SELE, LOC102723996, KLRK1, TAC1, CDR2, RNF114, HLA-DPB1, CASP8, LAIR1, C1S, GNLY, F8, ELANE, CCL22, LYN, IL2RA, IL21,
TLR2, F3, TXK, GATA3, ITGB4, ADD2, ATP13A5, ABCA12, IL23R, IL17RA, MBL2, STAT6, RSBN1, IL7R, CD2, CCR3, AK7, CD34, H6PD, PHF12, ANXA11, CD163, PDE4A, ITGAE, GPT,
ICOSLG, CFP, IL3, MBP, CCL26, VCL, CCL4, PLCG2, GAPDH, ATP2A1, F11R, POSTN, KLK5, LRP4, ITGB2, MAPK3, ERVW-1, CD59, CCR5, ITGAM, CARD14, CD24, FCRL5, ADD3, HLA-DRA,
CD79A, F2, AGRN, ITK, IL21R, ENTPD1, CCL3, CALML5, OCLN, CCL18, FAS, TSHR, CASP1, CDH2, IRF4, ADD1, CALML3, C4B, ACE2, TNFRSF18, DPP6, MYOM2, TNFSF4, ITPR3, CHRNA10,
PRDM1, CALML6, CALML4, BMX, KIT, CD44, CDH26, CXCL1, CALM3, ADAM10, SHOC2, GPIHBP1, ZAP70, MC1R, IMPDH2, DPP10, ERV3-1, NLRP3, NR3C1, FLOT2, CXCL5, SNRNP70, ENO1, MME, BLK,
ANXA8, JAK2, TGFA, ERBB2, LAG3, AICDA, LTF, S100A7, ERVFRD-1, KLK7, LTA, IFIH1, FGF7, TOR1B, C5AR2, TJP1, SERPINB7, ACHE, NOD2, TFRC, CD7, CXCR4, VWF, KRT2, ITPR1,
ELN, IL36A, ITGAL, SERPING1, FCRL4, AP1S3, DNTT, SPN, MAPKAPK3, KNG1, MYD88, ORAI1, LCN9, HLA-DPA1, PLCG1, MACF1, TGM5, KITLG, FEZF2

Gene list: Pemphigus
